Organism: Homo sapiens
Source: Enrichr library CellMarker 2024
Set type: marker genes of a cell type
Resource: http://bio-bigdata.hrbmu.edu.cn/CellMarker/

Genes (16):
ERBB2, ERBB3, FABP4, FGFR3, FOXA1, GATA3, GPX2, KRT18, KRT19, KRT20, KRT7, KRT8, PPARG, UPK1A, UPK2, XBP1

Set: Luminal Cell Bladder Human
